# PMC4721683 F4

Organism: Homo sapiens
Source: Enrichr library PFOCR Pathways 2023
Set type: genes read from a pathway figure of a published paper
Resource: https://pfocr.wikipathways.org/

Genes (11):
SMAD3, AXIN1, NF1, JAK3, APC, TGFBR1, SMAD2, EGFR, MTOR, SMAD4, GSK3B

Study: PMC4721683
